Organism: Homo sapiens
Source: ChEA3 tissue library, skin
Content: genes co-expressed with the factor in samples of this tissue

Co-expressed genes (300):
RP11-373N24.2 FAM90A17 RP4-614C10.4 OR5D14 SCGB1D5P OR52M1 REXO1L2P MRGPRG RP11-69H14.9 USP17L12 USP17L19 BNIP3P36 USP17L21 RP11-200A13.3 RP11-451H23.2 TAAR1 AC136352.2 TFAP2D BNIP3P30 OR2AJ1 OR51G2 OR6M3P AC006499.4 FAM231A AP000435.3
RP11-735A19.2 RP3-437C15.2 OR51A6P NOS2P1 OR6K2 NIPA2P1 NIPA2P5 RP11-356C4.6 SLC9B1P3 VN2R10P GGTLC3 PPP1R26P2 CICP2 RP11-393K19.1 TRIM51HP NOS2P2 GS1-590J6.2 OR1N2 RP11-81M19.1 GGTLC2 GGTLC1 NTF6G OR10T1P RP11-129H15.4 APOA5
SOCS5P2 RP11-339F13.2 SLC32A1 CTD-2022H16.3 RP11-44K6.5 RP4-730D4.1 OR2AG1 AC020915.2 CYP2D6 OR5H15 PHKG1P2 MRPS17P9 ART1 SOCS5P1 AC073135.3 RP13-75G22.1 SCRT2 RP11-44F21.4 RP11-382B18.3 LHFPL7 RP11-637O19.3 PCDHA14 GPR148 GGT3P AC080125.1
RP11-626K17.5 CICP9 AC139712.2 PRELID3BP6 RP13-395E19.2 TRIM43CP GMCL1P2 USP17L15 KRT18P29 SLC22A7 GPR25 PMM2P1 DUX4 KRT18P54 RP11-529J17.1 CSPG4P13 RP11-395L14.13 HMGB3P6 RP11-616L12.4 CDC37P1 SPATA31E1 GPRASP3P1 NDUFAF4P1 ABHD17AP4 OSBPL9P4
SBF1P1 MROH3P DYNC1I2P1 RP11-227D13.2 NLRP6 RP11-173G21.1 KRT8P35 HTR3E BPIFA3 RP11-147L13.7 MRGPRE PRAMEF14 OR11I1P RP5-981L23.2 GRK1 AGRP ADGRB1 RP11-101B14.1 DNAJA1P1 GRID2IP RP11-313I2.13 AC009948.7 RP11-433C9.3 GGT1 DUSP8P1
RP11-73B2.6 ABHD17AP6 KRT8P38 GGTLC5P VWA2 EIF4BP3 RP11-757F18.3 USP17L22 RP1-180M12.1 CICP13 ZNF705A KHSRPP1 CA15P2 USP17L20 TUBB8P4 ZAN PCDHB8 TPBGL C19orf67 RP4-592A1.2 SIRPAP1 KRT18P5 HNRNPA1P10 ADGRF3 AC005539.2
CTD-2272D18.2 ANP32BP1 USP24P1 DPRXP7 RP11-284B18.3 TDRD5 HK2P1 SSTR3 USP17L16P ELOA3BP TUBB8P9 RP11-426K3.1 EGLN1P1 SETP20 OR2B2 UHRF2P1 SCN10A RAB1C OR2AG2 CH17-140K24.8 FOXI3 RPS3AP25 RP11-443I9.1 KIR2DL3 RP4-560B9.4
MAGED4 RP11-248C1.3 GTF3AP2 HNRNPA1P7 MUC22 RP4-800M22.2 RP11-758I14.2 RP11-359B20.1 DGKZP1 GABRR2 CCKBR POM121L6P ABCB11 LDC1P OTOG FBN3 MYH6 MTATP6P7 PHF24 RP5-837M10.1 KRT17P3 PLEKHA7 CTD-3006G17.2 ZNF727 IHO1
GRM1 LETM1P2 CROCCP4 ZNF209P RACK1 STAC2 RP11-530N7.2 KRT18P52 DOC2GP CPNE6 C16orf82 ADAMTS17 EPO AHCYP2 AC139103.1 SMARCE1P3 SOX18 CTD-3214H19.4 ARF4P3 HMGB3P4 ADAMTS7P3 RP11-527L4.9 RP11-302K17.3 WFIKKN2 MAP1LC3C
RP11-96J19.1 NOP56 RP11-76H14.2 VTA1P1 SFRP5 ESPNP SLC25A6P3 ESRRAP2 BRAT1 FOLH1B RP11-701H24.9 SLC25A45 STYXL2 RP11-500G9.1 CTD-2319I12.10 KRTAP10-4 ZNF541 REM1 GPHA2 CRYBA1 ZNF263 PAQR5 LHFPL1 SPPL2B LRRN4
KRT8P36 LARP1BP1 ABCC12 KRT8P47 TMEM25 DDX11L10 TPO AIFM1P1 IL9RP4 EIF1P3 FXYD1 GAS2 PKMP3 KCNJ4 USP17L9P SUPT20HL1 CICP27 RP11-496I2.7 OR51A8P DEFT1P2 RP11-214J9.1 CTD-2298J14.1 MTCO3P2 OR12D1 RP11-408E5.6
RFPL4AP1 CYP4F30P CYP2C44 RP11-12M9.3 ACTL9 MTND1P4 RP1-21O18.3 PRSS51 GUCY2D RP11-38O23.7 GPBAR1 CIMIP2C KRTAP5-11 RP11-241J12.1 KRT18P4 FAAH LLNLF-173C4.1 ANKRD30BP3 MPPED1 RP11-262M14.2 UBAP2 DDX39B HNRNPA1P43 CHGA GOLGA8G

Transcription factor: GCM2 (GCM transcription factor 2)
